Hyperthermia induced defects
Homo sapiens, Enrichr library Rare Diseases GeneRIF ARCHS4 Predictions

Set type: genes associated with a disease
Resource: https://www.ncbi.nlm.nih.gov/gene/about-generif

Genes (200):
ABLIM2, ABRA, ACO2, ACTA1, ACTN2, ACTN3, ADPRHL1, ADSS1, AGL, ALPK3, AMPD1, ANKRD2, ANKRD23, APOBEC2, ART3, ASB10, ASB2, ASB5, ASPNAT, ATP1A2, ATP2A1, ATP2A2, ATP2B2, BIN1, C10orf71,
CA3, CACNA1S, CACNB1, CACNG1, CALML6, CAMK2A, CAMK2B, CAND2, CAP2, CARNS1, CASQ1, CAVIN4, CH17-472G23.4, CKM, CKMT2, CMYA5, COBL, COQ8A, CORO6, COX6A2, CPLX1, CSRP3, DCAF6, DDN, DES,
DHRS7C, DTNA, DUSP13B, DUSP29, EEF1A2, ENO3, FAIM2, FBP2, FBXO40, FHL1, FHL3, FITM1, FXYD1, FYCO1, GOT1, GPD1L, GPRC5B, GRIN1, HHATL, HJV, HRC, HSPB2-C11orf52, HSPB6, HSPB8, IL17D,
JPH1, JPH2, KCNJ12, KCNJ9, KCNT1, KIF1C, KLHL38, KLHL40, KLHL41, LDB3, LDHD, LMOD2, LRRC14B, LRRC2, LRRC20, LRRC39, LYNX1, MAP4, MAPRE3, MB, MTSS2, MYADML2, MYBPC1, MYBPC2, MYF6,
MYH1, MYH2, MYH7, MYL1, MYL3, MYLK2, MYO18B, MYOM1, MYOM2, MYOM3, MYOT, MYOZ1, MYOZ3, MYPN, NCDN, NCS1, NDRG2, NEB, NFE2L1, NRAP, NT5C1A, OBSCN, PACSIN1, PACSIN3, PDE4DIP,
PDLIM3, PEBP4, PERM1, PFKM, PGAM2, PGM1, PHKA1, PHYHIP, PLPP7, PPDPFL, PPFIA4, PPP1R3A, PPP1R3C, PPP2R2C, PRKACA, PRKAG3, PROB1, PYGM, RBM24, RP11-766F14.2, RPL3L, RPL7P3, RTN2, S100A1, SCN1B,
SCN4A, SEMA6C, SGCA, SGCG, SH3BGR, SHISA4, SLC25A23, SLC25A4, SLN, SMCO1, SMPX, SMTNL1, SMTNL2, SMYD1, SNCB, SNTA1, SPEG, SPTBN4, SRL, SRPK3, STAC3, STYXL2, SVIL, SYNM, SYNPO,
SYNPO2L, SYPL2, TACC2, TCAP, TEF, TMEM38A, TMEM52, TMOD4, TNNC1, TNNC2, TNNI2, TNNT1, TNNT3, TPM2, TPPP, TRDN, TRIM54, TXLNB, UCP3, UNC45B, USP13, VGLL2, XIRP2, YIPF7, ZBTB47
